microRNA set: Dpp8
Species: Mus musculus
Database: miEAA, miRTarBase mature

microRNAs (2):
mmu-miR-136-5p mmu-miR-149-5p
